# PMC2732416__F5

Organism: Homo sapiens
Source: Harmonizome dataset PFOCR Pathway Figure Associations 2024
Set type: pathway
Association: protein-pathway associations extracted from figures in published literature
Measurement: association by literature curation

Roles of the ILS pathway and HSF1 in aggregation toxicity and longevity (Pathway Figure Optical Character Recognition, )

Genes (7):
- IGF1 (insulin like growth factor 1)
- HSF1 (heat shock transcription factor 1)
- AKT2 (AKT serine/threonine kinase 2)
- AKT1 (AKT serine/threonine kinase 1)
- PI3 (peptidase inhibitor 3)
- PTEN (phosphatase and tensin homolog)
- PDK1 (pyruvate dehydrogenase kinase 1)

Study: PMC2732416
Link: https://pfocr.wikipathways.org/figures/PMC2732416__F5.html
